PAN complex
Homo sapiens, Enrichr library Jensen COMPARTMENTS

Set type: proteins located in a subcellular compartment
Resource: http://compartments.jensenlab.org/

Genes (35):
- LSM1 (LSM1 homolog, mRNA degradation associated)
- F11R (F11 receptor)
- PLBD2 (phospholipase B domain containing 2)
- TNRC6A (trinucleotide repeat containing adaptor 6A)
- LEPR (leptin receptor)
- PAIP1 (poly(A) binding protein interacting protein 1)
- PAOX (polyamine oxidase)
- PPRC1 (PPARG related coactivator 1)
- RAN (RAN, member RAS oncogene family)
- ZIC1 (Zic family zinc finger 1)
- TRMU (tRNA mitochondrial 2-thiouridylase)
- SUPT6H (SPT6 homolog, histone chaperone and transcription elongation factor)
- SMOX (spermine oxidase)
- PAIP2 (poly(A) binding protein interacting protein 2)
- NXF1 (nuclear RNA export factor 1)
- PARN (poly(A)-specific ribonuclease)
- NLRP2 (NLR family pyrin domain containing 2)
- DEDD (death effector domain containing)
- PABPC1 (poly(A) binding protein cytoplasmic 1)
- UFD1 (ubiquitin recognition factor in ER associated degradation 1)
- TNIP1 (TNFAIP3 interacting protein 1)
- IWS1 (interacts with SUPT6H, CTD assembly factor 1)
- ATXN2 (ataxin 2)
- PAN2 (poly(A) specific ribonuclease subunit PAN2)
- PABPN1 (poly(A) binding protein nuclear 1)
- CSN2 (casein beta)
- CHEK2 (checkpoint kinase 2)
- MMD (monocyte to macrophage differentiation associated)
- RETN (resistin)
- PPY (pancreatic polypeptide)
- CEP70 (centrosomal protein 70)
- CUL3 (cullin 3)
- SERPINB2 (serpin family B member 2)
- TOB2 (transducer of ERBB2, 2)
- NAB2 (NGFI-A binding protein 2)
